Organism: Homo sapiens
Source: Probes & Drugs

Targets (9):
- CDK7 (cyclin dependent kinase 7): biochemical pActivity 6.65
- CDK4 (cyclin dependent kinase 4): biochemical pActivity 8.41
- CDK9 (cyclin dependent kinase 9): biochemical pActivity 6.48
- CDK6 (cyclin dependent kinase 6): biochemical pActivity 8.42
- CCNA2 (cyclin A2): biochemical pActivity 6.84
- CDK2 (cyclin dependent kinase 2): biochemical pActivity 6.16
- CCND3 (cyclin D3): biochemical pActivity 8.71
- CDK5 (cyclin dependent kinase 5): biochemical pActivity 7.04
- CDK1 (cyclin dependent kinase 1): biochemical pActivity 6.43

Compound: PD206226
